Organism: Mus musculus
Source: MSigDB 2026.2.Mm, GO biological process

Members (11):
- Rab11b (RAB11B, member RAS oncogene family)
- Unc13b (unc-13 homolog B)
- Atp2a2 (ATPase, Ca++ transporting, cardiac muscle, slow twitch 2)
- Cacna1b (calcium channel, voltage-dependent, N type, alpha 1B subunit)
- Cadps (Ca2+-dependent secretion activator)
- Ppp3ca (protein phosphatase 3, catalytic subunit, alpha isoform)
- Rab3gap1 (RAB3 GTPase activating protein subunit 1)
- Syt1 (synaptotagmin I)
- Rab3a (RAB3A, member RAS oncogene family)
- Cdk5 (cyclin dependent kinase 5)
- P2rx7 (purinergic receptor P2X, ligand-gated ion channel, 7)

Gene set: GOBP_REGULATION_OF_CALCIUM_ION_DEPENDENT_EXOCYTOSIS_OF_NEUROTRANSMITTER
regulation of calcium ion-dependent exocytosis of neurotransmitter
Exact source: GO:1903233
